T cell differentiation involved in immune response (GO:0002292)
Homo sapiens, miEAA, GO Annotations indirect mature

microRNAs (1):
- hsa-miR-1225-3p
